regulation of muscle hyperplasia
Danio rerio, Gene Ontology annotations

Any process that modulates the frequency, rate or extent of muscle hyperplasia.

Identifier: GO:0014738
Parent terms: is a regulation of muscle adaptation
Regulates: regulates muscle hyperplasia
Aspect: biological process
Evidence codes: IMP mutant phenotype

Genes annotated directly (1):
- mstnb (myostatin b): acts upstream of or within, IMP PMID:29175471
